Gene list: Aniridia-cerebellar ataxia-intellectual disability syndrome ORPHA:1065
Species: Homo sapiens
Database: Enrichr library Orphanet Augmented 2021
Set type: genes associated with a disease
Resource: http://www.orphadata.org/

Genes (102):
- ZNF37BP (zinc finger protein 37B, pseudogene)
- SLITRK5 (SLIT and NTRK like family member 5)
- ERICH3 (glutamate rich 3)
- NSD3 (nuclear receptor binding SET domain protein 3)
- SYNJ1 (synaptojanin 1)
- CACNB2 (calcium voltage-gated channel auxiliary subunit beta 2)
- HTR5A (5-hydroxytryptamine receptor 5A)
- HERC1 (HECT and RLD domain containing E3 ubiquitin protein ligase family member 1)
- SCAPER (S-phase cyclin A associated protein in the ER)
- NAPB (NSF attachment protein beta)
- PREPL (prolyl endopeptidase like)
- TASOR (transcription activation suppressor)
- ITPR1 (inositol 1,4,5-trisphosphate receptor type 1)
- GRIA2 (glutamate ionotropic receptor AMPA type subunit 2)
- AKAP11 (A-kinase anchoring protein 11)
- KCNAB1 (potassium voltage-gated channel subfamily A regulatory beta subunit 1)
- BRAF (B-Raf proto-oncogene, serine/threonine kinase)
- PEX5L (peroxisomal biogenesis factor 5 like)
- RALGAPA1 (Ral GTPase activating protein catalytic subunit alpha 1)
- ZC3H12B (zinc finger CCCH-type containing 12B)
- CACNG3 (calcium voltage-gated channel auxiliary subunit gamma 3)
- GRM1 (glutamate metabotropic receptor 1)
- STMN4 (stathmin 4)
- UNC80 (unc-80 subunit of NALCN channel complex)
- KLHL32 (kelch like family member 32)
- KCNC1 (potassium voltage-gated channel subfamily C member 1)
- APC (APC regulator of Wnt signaling pathway)
- WDR17 (WD repeat domain 17)
- ADAM22 (ADAM metallopeptidase domain 22)
- CYP46A1 (cytochrome P450 family 46 subfamily A member 1)
- TRPM3 (transient receptor potential cation channel subfamily M member 3)
- HACE1 (HECT domain and ankyrin repeat containing E3 ubiquitin protein ligase 1)
- FRRS1L (ferric chelate reductase 1 like)
- OPALIN (oligodendrocytic myelin paranodal and inner loop protein)
- TMOD2 (tropomodulin 2)
- DLG2 (discs large MAGUK scaffold protein 2)
- GABRA1 (gamma-aminobutyric acid type A receptor subunit alpha1)
- KCNIP4 (potassium voltage-gated channel interacting protein 4)
- ZNF382 (zinc finger protein 382)
- GRIK1 (glutamate ionotropic receptor kainate type subunit 1)
- WDR7 (WD repeat domain 7)
- MYCBP2 (MYC binding protein 2)
- TNR (tenascin R)
- VPS13C (vacuolar protein sorting 13 homolog C)
- ATP2B3 (ATPase plasma membrane Ca2+ transporting 3)
- CACNB4 (calcium voltage-gated channel auxiliary subunit beta 4)
- UNC13C (unc-13 homolog C)
- CLASP2 (cytoplasmic linker associated protein 2)
- MYT1L (myelin transcription factor 1 like)
- CCDC144CP (coiled-coil domain containing 144C, pseudogene)
- STXBP5L (syntaxin binding protein 5L)
- SVOP (SV2 related protein)
- PDE8B (phosphodiesterase 8B)
- MTMR7 (myotubularin related protein 7)
- TCEAL6 (transcription elongation factor A like 6)
- SLC24A2 (solute carrier family 24 member 2)
- DDHD2 (DDHD domain containing 2)
- TTBK2 (tau tubulin kinase 2)
- EML6 (EMAP like 6)
- ASH1L (ASH1 like histone lysine methyltransferase)
- CPNE6 (copine 6)
- CCSAP (centriole, cilia and spindle associated protein)
- GAD2 (glutamate decarboxylase 2)
- PLEKHM3 (pleckstrin homology domain containing M3)
- PCDH9 (protocadherin 9)
- SCN1A (sodium voltage-gated channel alpha subunit 1)
- PAX6 (paired box 6)
- B3GAT2 (beta-1,3-glucuronyltransferase 2)
- SLC39A12 (solute carrier family 39 member 12)
- LRRC7 (leucine rich repeat containing 7)
- ZNF519 (zinc finger protein 519)
- SV2B (synaptic vesicle glycoprotein 2B)
- SCN3B (sodium voltage-gated channel beta subunit 3)
- SHPRH (SNF2 histone linker PHD RING helicase)
- BSN (bassoon presynaptic cytomatrix protein)
- ICA1L (islet cell autoantigen 1 like)
- MOBP (myelin associated oligodendrocyte basic protein)
- C4orf50 (chromosome 4 open reading frame 50)
- DENND4A (DENN domain containing 4A)
- ST18 (ST18 C2H2C-type zinc finger transcription factor)
- ST8SIA5 (ST8 alpha-N-acetyl-neuraminide alpha-2,8-sialyltransferase 5)
- ZNF546 (zinc finger protein 546)
- SYP (synaptophysin)
- CRB1 (crumbs cell polarity complex component 1)
- CCP110 (centriolar coiled-coil protein 110)
- CCDC88A (coiled-coil and HOOK domain protein 88A)
- MGA (MAX dimerization protein MGA)
- AMER2 (APC membrane recruitment protein 2)
- MCF2L2 (MCF.2 cell line derived transforming sequence-like 2)
- ANKRD36 (ankyrin repeat domain 36)
- LGI1 (leucine rich glioma inactivated 1)
- KCNJ9 (potassium inwardly rectifying channel subfamily J member 9)
- GABRG1 (gamma-aminobutyric acid type A receptor subunit gamma1)
- TMED8 (transmembrane p24 trafficking protein family member 8)
- FAM135B (family with sequence similarity 135 member B)
- CPEB3 (cytoplasmic polyadenylation element binding protein 3)
- DNM3 (dynamin 3)
- KCNA2 (potassium voltage-gated channel subfamily A member 2)
- STARD9 (StAR related lipid transfer domain containing 9)
- FSD1L (fibronectin type III and SPRY domain containing 1 like)
- SCAI (suppressor of cancer cell invasion)
- GFAP (glial fibrillary acidic protein)
